Organism: Homo sapiens
Source: Harmonizome dataset DISEASES Text-mining Gene-Disease Association Evidence Scores
Set type: disease
Association: gene-disease associations from automated text-mining of biomedical literature
Measurement: association by text-mining

Genes (27):
SLC39A4, TNFRSF1B, RHOBTB2, SLC30A4, OVGP1, CARD14, MACF1, TARS1, AKR1B1, CXCL1, KRT10, LORICRIN, PHB1, FBN2, ALPG, ALPP, ALPL, CFP, CXCL13, CCL20, MMP12, CD63, GLUL, CD68, IFNG,
CXCL9, MMP7

Gene list: acrodermatitis
